Relations of Homo sapiens NAP1L2 in curated interaction databases, through Pathway Commons

NAP1L2 interacts with CCDC146 (IntAct/BioGRID) [PMID 32296183]; CCDC185 (IntAct/BioGRID) [PMID 32296183]; CENPB (BioGRID) [PMID 33961781]; CEP290 (BioGRID) [PMID 33961781]; CUL1 (IntAct/BioGRID) [PMID 21145461]; DDX24 (BioGRID) [PMID 33961781]; DDX39A (BioGRID) [PMID 32393512]; DMAP1 (IntAct/BioGRID) [PMID 32296183]; FAM81A (IntAct/BioGRID) [PMID 32296183]; FBL (IntAct/BioGRID) [PMID 26186194, 28514442, 33961781]; HIBCH (BioGRID) [PMID 33961781]; HTT (IntAct) [PMID 32814053]; KLHL2 (IntAct/BioGRID) [PMID 32296183]; LETMD1 (BioGRID) [PMID 33961781]; MCTS1 (BioGRID) [PMID 33961781]; MED30 (IntAct/BioGRID) [PMID 32296183]; MYO5C (BioGRID) [PMID 33961781]; NAA50 (BioGRID) [PMID 33961781]; NAP1L1 (IntAct/BioGRID) [PMID 32296183]; NAP1L3 (IntAct/BioGRID) [PMID 32296183, 33961781]; NAP1L5 (IntAct/BioGRID) [PMID 32296183]; OLIG2 (IntAct) [PMID 35914814]; PCNT (BioGRID) [PMID 33961781]; PPP1R13B (IntAct/BioGRID) [PMID 32296183]; PPP3R1 (IntAct/BioGRID) [PMID 21988832].
NAP1L2 interacts with SBDS (BioGRID) [PMID 33961781]; SCNM1 (IntAct/BioGRID) [PMID 32296183]; SDCCAG8 (BioGRID) [PMID 33961781]; SGPL1 (BioGRID) [PMID 33961781]; SH3BP5 (IntAct/BioGRID) [PMID 32296183]; SP110 (IntAct/BioGRID) [PMID 20211142]; STXBP1 (IntAct) [PMID 31413325]; TSPYL1 (BioGRID) [PMID 33961781]; TSPYL4 (BioGRID) [PMID 33961781]; TXLNG (BioGRID) [PMID 33961781].